Nipah henipavirus P phosphoprotein
Homo sapiens, Enrichr library Virus-Host PPI P-HIPSTer 2020

Set type: human proteins that interact, or are predicted to interact, with a virus or viral protein
Resource: http://phipster.org/

Genes (361):
ABL1 ABTB3 ACADM ACAP2 ACAP3 ACP1 ACTN1 ADNP2 ANGPT1 ANGPT2 ANGPT4 ANGPTL1 ANGPTL2 ANGPTL6 ANXA6 AP2A1 AP2A2 APLP1 APOA1 APOA4 APP AR ARFIP2 ARHGEF38 ASAP1
ATM ATP5F1A ATP5F1B BAG2 BAG3 BAG5 BAIAP2L1 BAIAP2L2 BARX1 BAZ1B BAZ2A BAZ2B BIN1 BPTF BRCA1 BRD1 BRD10 BRD8 BRPF3 BRWD1 BRWD3 CALM1 CATSPER1 CD8A CD8B
CD96 CDC42 CDC7 CDK2 CECR2 CLTC COQ7 CREBBP CRNKL1 CSNK2A1 CTNNB1 CUL1 CUL3 DAPP1 DIAPH3 DMD DNAJC14 DNM1 DRP2 DST EGFR ELAVL1 EMC2 EP300 ERBB2
ERICH2 ERVK-8 ERVK-9 ESR1 EZR FES FFAR1 FGA FGB FGL1 FN1 FNBP1L FRMD7 FTH1 FTH1P19 FTHL17 FTL FTMT GAS7 GBP4 GBX2 GIT2 GLRA4 GMIP GPA33
GRAPL GRB2 GRK2 GRK3 GSK3B H2AC1 H2AC11 H2AC12 H2AC14 H2AC18 H2AC20 H2AC21 H2AC25 H2AC4 H2AC6 H2AC7 H2AJ H2AP H2AX H2AZ1 H2AZ2 H2BC19P H2BC21 H2BC3 H2BC4
H2BW1 H4C1 HGS HIP1R HSPA5 HSPA8 HSPA9 ING2 ING3 ING4 ING5 IQCF5 ISY1 ITGA4 KALRN KAT2A KAT2B KCNK10 KDM1A KISS1R KPNA4 KRT9 LHX1 LHX4 LMX1B
LRPAP1 MACF1 MACROH2A1 MACROH2A2 MAFG MASTL MAVS MCF2L MEIS1 MEIS3P1 MFAP4 MIER3 MIXL1 MKNK1 MPZL1 MPZL3 MRPL47 MSN MSX1 MSX2 MTSS2 MXRA8 NBR1 NCR2 NEDD9
NF2 NPHP3 NPM1 NPY1R NRM OPHN1 OR10H2 OR10H3 OR10J1 OR10J5 OR1I1 OR2Z1 OR51G1 OR52L2P OR6S1 OSMR P08107 P0C6E5 PABPC1 PABPC4 PARP1 PBRM1 PDCD6IP PEX5 PHACTR1
PICK1 PIK3R2 PIK3R3 PILRB PIN1 PKM PKN3 PLCB4 PLEC PLS3 POU2F1 POU3F1 POU4F3 POU5F1 POU5F1B PPID PPP2R1A PPP3CA PRIM1 PRNP PROKR2 PRPF40A PRPF6 PSMD1 PSME2
PSTPIP1 PSTPIP2 PTK2 PTK2B PXN QKI RAB9B RAC1 RAC2 RAC3 RAD23B RASEF RB1 RBL1 RBPJ RGS9BP RHOA RHOBTB2 RHOV RIMBP3 RIMBP3B RIPK2 RND3 RNF31 ROCK1
RPL35 RPRD1B RUNX1T1 RUVBL2 SCN3B SDHD SEC61G SF3A1 SFN SGTA SH2B2 SH2D4A SH2D4B SH2D6 SH2D7 SH3D19 SH3GL1 SH3GL2 SH3YL1 SHD SHF SHROOM1 SIN3A SIRPA SIRPB2
SKP1 SLC22A7 SLC22A8 SMARCA2 SMARCA4 SNX1 SNX31 SNX5 SNX6 SPTA1 SPTAN1 SPTB SPTBN1 SPTBN2 SPTBN4 SPTBN5 SQSTM1 SRC SRMS SSTR3 STAC3 STAT1 STAT2 STAT3 STAT5A
STAT5B STIP1 STK3 STX1B STX3 STX4 SUMO1 SUMO2 SYNE2 TACR3 TADA2A TAF1L TAP2 TARM1 TBP TCF3 TEX14 TIGD4 TIMM9 TMIGD2 TNFRSF1A TPM1 TPM2 TPM3 TPM4
TRA TRAPPC3 TRB TREML2 TRGV3 TRIM24 TRIM33 TRIO TRIP10 TSG101 TSPAN3 TSPAN32 TTC8 TUBA1A TUBA1C UBC UBD UBE2I UBR5 ULK3 UQCRH UTRN VARS1 VCAM1 VCL
VEGFB VPREB3 VSTM2B VSTM4 VTI1B YWHAB YWHAE YWHAG YWHAH YWHAQ YWHAZ
